alpha-beta T cell activation
Mus musculus, Gene Ontology annotations

The change in morphology and behavior of an alpha-beta T cell resulting from exposure to a mitogen, cytokine, chemokine, cellular ligand, or an antigen for which it is specific.

Identifier: GO:0046631
Synonyms: alpha-beta T lymphocyte activation; alpha-beta T-cell activation; alpha-beta T-lymphocyte activation
Parent terms: is a T cell activation
Child terms with annotated genes: alpha-beta T cell activation involved in immune response (42); CD4-positive, alpha-beta T cell activation (73); CD8-positive, alpha-beta T cell activation (18); alpha-beta T cell differentiation (93); alpha-beta T cell proliferation (5); NK T cell activation (16)
Aspect: biological process
Evidence codes: IMP mutant phenotype; ISO sequence orthology

Genes annotated directly (3):
- Dock2 (dedicator of cyto-kinesis 2): acts upstream of or within, IMP PMID:12871644
- Ins1 (insulin I): involved in, ISO
- Ins2 (insulin II): involved in, ISO

Further genes annotated to more specific terms (124):
- Rc3h1 (RING CCCH (C3H) domains 1)
- Psap (prosaposin)
- Pdp2 (pyruvate dehydrogenase phosphatase catalytic subunit 2)
- Myc (Myc proto-oncogene, bHLH transcription factor)
- Pla2g2d (phospholipase A2, group IID)
- Spn (sialophorin)
- Nkg7 (natural killer cell group 7 sequence)
- Fut7 (fucosyltransferase 7)
- Men1 (multiple endocrine neoplasia 1)
- Ctsl (cathepsin L)
- Clec2i (C-type lectin domain family 2, member i)
- Il12b (interleukin 12b)
- Anxa1 (annexin A1)
- Clec4a1 (C-type lectin domain family 4, member a1)
- Tlr4 (toll-like receptor 4)
- Nfkbiz (nuclear factor of kappa light polypeptide gene enhancer in B cells inhibitor, zeta)
- Bcl2 (B cell leukemia/lymphoma 2)
- Irf1 (interferon regulatory factor 1)
- Mtor (mechanistic target of rapamycin kinase)
- Satb1 (special AT-rich sequence binding protein 1)
- Irf4 (interferon regulatory factor 4)
- Rc3h2 (ring finger and CCCH-type zinc finger domains 2)
- Bcl11b (B cell leukemia/lymphoma 11B)
- Il6ra (interleukin 6 receptor, alpha)
- Rorc (RAR-related orphan receptor gamma)
- Itk (IL2 inducible T cell kinase)
- Kctd9 (potassium channel tetramerisation domain containing 9)
- Il4 (interleukin 4)
- Foxp3 (forkhead box P3)
- Jak2 (Janus kinase 2)
- Traj18 (T cell receptor alpha joining 18)
- Stoml2 (stomatin (Epb7.2)-like 2)
- Stat6 (signal transducer and activator of transcription 6)
- Ifitm2 (interferon induced transmembrane protein 2)
- Tox (thymocyte selection-associated high mobility group box)
- H2-M3 (histocompatibility 2, M region locus 3)
- Clec2g (C-type lectin domain family 2, member g)
- Rpl22 (ribosomal protein L22)
- Pik3r1 (phosphoinositide-3-kinase regulatory subunit 1)
- Icosl (icos ligand)
- Tgfb1 (transforming growth factor, beta 1)
- Fosl2 (fos-like antigen 2)
- Syk (spleen tyrosine kinase)
- Gata3 (GATA binding protein 3)
- Atf2 (activating transcription factor 2)
- Il12rb1 (interleukin 12 receptor, beta 1)
- Foxp1 (forkhead box P1)
- Hmgb1 (high mobility group box 1)
- Clec4a2 (C-type lectin domain family 4, member a2)
- Ly9 (lymphocyte antigen 9)
- Lilrb4a (leukocyte immunoglobulin-like receptor, subfamily B, member 4A)
- Stat4 (signal transducer and activator of transcription 4)
- Cdr2 (cerebellar degeneration-related 2)
- Pax1 (paired box 1)
- Bcl3 (B cell leukemia/lymphoma 3)
- Slamf6 (SLAM family member 6)
- Relb (Relb proto-oncogene, NFKB subunit)
- Il12rb2 (interleukin 12 receptor, beta 2)
- Zbtb7b (zinc finger and BTB domain containing 7B)
- Tcirg1 (T cell, immune regulator 1, ATPase, H+ transporting, lysosomal V0 protein A3)
- Lgals3 (lectin, galactose binding, soluble 3)
- Rora (RAR-related orphan receptor alpha)
- Tbx21 (T-box 21)
- Entpd7 (ectonucleoside triphosphate diphosphohydrolase 7)
- Txk (TXK tyrosine kinase)
- Il18r1 (interleukin 18 receptor 1)
- Bag6 (BCL2-associated athanogene 6)
- Wdfy4 (WD repeat and FYVE domain containing 4)
- Zap70 (zeta-chain (TCR) associated protein kinase)
- Psmb11 (proteasome (prosome, macropain) subunit, beta type, 11)
- Eomes (eomesodermin)
- Clec4a4 (C-type lectin domain family 4, member a4)
- Rhoa (ras homolog family member A)
- Tnfsf8 (tumor necrosis factor (ligand) superfamily, member 8)
- Ifng (interferon gamma)
- Abl1 (Abl proto-oncogene 1, non-receptor tyrosine kinase)
- Tmem98 (transmembrane protein 98)
- Nkx2-3 (NK2 homeobox 3)
- Icos (inducible T cell co-stimulator)
- Abl2 (ABL proto-oncogene 2, non-receptor tyrosine kinase)
- Gpr183 (G protein-coupled receptor 183)
- Clec4a3 (C-type lectin domain family 4, member a3)
- Il6 (interleukin 6)
- Abcc1 (ATP-binding cassette, sub-family C member 1)
- Armc5 (armadillo repeat containing 5)
- Cd44 (CD44 antigen)
- Clec2f (C-type lectin domain family 2, member f)
- Ap3b1 (adaptor-related protein complex 3, beta 1 subunit)
- Otud5 (OTU domain containing 5)
- Lef1 (lymphoid enhancer binding factor 1)
- Kmt2a (lysine (K)-specific methyltransferase 2A)
- Il12a (interleukin 12a)
- Ascl2 (achaete-scute family bHLH transcription factor 2)
- Ptcra (pre T cell antigen receptor alpha)
- Ptger4 (prostaglandin E receptor 4 (subtype EP4))
- Cracr2a (calcium release activated channel regulator 2A)
- Batf (basic leucine zipper transcription factor, ATF-like)
- Braf (B-Raf proto-oncogene, serine/threonine kinase)
- Gpr18 (G protein-coupled receptor 18)
- Il21 (interleukin 21)
- Cebpb (CCAAT/enhancer binding protein beta)
- Sema4a (sema domain, immunoglobulin domain (Ig), transmembrane domain (TM) and short cytoplasmic domain, (semaphorin) 4A)
- Il10 (interleukin 10)
- Rsad2 (radical S-adenosyl methionine domain containing 2)
- Myb (Myb proto-oncogene, transcription factor)
- Cdh26 (cadherin-like 26)
- Blm (Bloom syndrome, RecQ like helicase)
- Elf4 (E74 like ETS transcription factor 4)
- Lck (lck proto-oncogene, Src family tyrosine kinase)
- Clec2e (C-type lectin domain family 2, member e)
- Tbk1 (TANK-binding kinase 1)
- Clec4f (C-type lectin domain family 4, member f)
- Clec2h (C-type lectin domain family 2, member h)
- Ifitm3 (interferon induced transmembrane protein 3)
- Igtp (interferon gamma induced GTPase)
- Gadd45g (growth arrest and DNA-damage-inducible 45 gamma)
- Clec2d (C-type lectin domain family 2, member d)
- Ncor1 (nuclear receptor co-repressor 1)
- Tcf7 (transcription factor 7, T cell specific)
- Atp7a (ATPase, copper transporting, alpha polypeptide)
- Stat3 (signal transducer and activator of transcription 3)
- Cd1d1 (CD1d1 antigen)
- Il15 (interleukin 15)
- Tnfsf4 (tumor necrosis factor (ligand) superfamily, member 4)
